# PD181372

Organism: Homo sapiens
Source: Probes & Drugs

Targets (16):
- GABRA1 (gamma-aminobutyric acid type A receptor subunit alpha1): biochemical pActivity 7.62
- GABRA2 (gamma-aminobutyric acid type A receptor subunit alpha2): biochemical pActivity 7.62
- GABRA3 (gamma-aminobutyric acid type A receptor subunit alpha3): biochemical pActivity 7.62
- GABRA4 (gamma-aminobutyric acid type A receptor subunit alpha4): biochemical pActivity 7.62
- GABRA5 (gamma-aminobutyric acid type A receptor subunit alpha5): biochemical pActivity 7.62
- GABRA6 (gamma-aminobutyric acid type A receptor subunit alpha6): biochemical pActivity 7.62
- GABRB1 (gamma-aminobutyric acid type A receptor subunit beta1): biochemical pActivity 7.62
- GABRB2 (gamma-aminobutyric acid type A receptor subunit beta2): biochemical pActivity 7.62
- GABRB3 (gamma-aminobutyric acid type A receptor subunit beta3): biochemical pActivity 7.62
- GABRD (gamma-aminobutyric acid type A receptor subunit delta): biochemical pActivity 7.62
- GABRE (gamma-aminobutyric acid type A receptor subunit epsilon): biochemical pActivity 7.62
- GABRG1 (gamma-aminobutyric acid type A receptor subunit gamma1): biochemical pActivity 7.62
- GABRG2 (gamma-aminobutyric acid type A receptor subunit gamma2): biochemical pActivity 7.62
- GABRG3 (gamma-aminobutyric acid type A receptor subunit gamma3): biochemical pActivity 7.62
- GABRP (gamma-aminobutyric acid type A receptor subunit pi): biochemical pActivity 7.62
- GABRQ (gamma-aminobutyric acid type A receptor subunit theta): biochemical pActivity 7.62
